cst6
Homo sapiens, Harmonizome dataset GeneRIF Biological Term Annotations

cystatin E/M. The cystatin superfamily encompasses proteins that contain multiple cystatin-like sequences. Some of the members are active cysteine protease inhibitors, while others have lost or perhaps never acquired this inhibitory activity. There are three inhibitory families in the superfamily, including the type 1 cystatins (stefins), type 2 cystatins and the kininogens. The type 2 cystatin proteins are a class of cysteine proteinase inhibitors found in a variety of human fluids and secretions, where they appear to provide protective functions. This gene encodes a cystatin from the type 2 family, which is down-regulated in metastatic breast tumor cells as compared to primary tumor cells. Loss of expression is likely associated with the progression of a primary tumor to a metastatic phenotype. [provided by RefSeq, Jul 2008] (NCBI Entrez Gene Database, 1474)

Set type: biological term
Association: gene-biological term associations from literature-supported statements describing functions of genes
Measurement: association by literature curation

Genes (7):
AKT1 BRAF CST6 CXCL14 DHRS3 ENPP2 SPP1
